epinephrine biosynthetic process
Bos taurus, Gene Ontology annotations

The chemical reactions and pathways resulting in the formation of epinephrine, a hormone produced by the medulla of the adrenal glands that increases heart activity, improves the power and prolongs the action of muscles, and increases the rate and depth of breathing. It is synthesized by the methylation of norepinephrine.

Identifier: GO:0042418
Synonyms: adrenaline biosynthesis; adrenaline biosynthetic process; epinephrine anabolism; epinephrine biosynthesis; epinephrine formation; epinephrine synthesis
Parent terms: is a epinephrine metabolic process; is a catecholamine biosynthetic process
Aspect: biological process
Evidence codes: IBA biological aspect of ancestor; IEA electronic annotation

Genes annotated directly (2):
- PNMT (phenylethanolamine N-methyltransferase): involved in, IEA
- TH (tyrosine hydroxylase): involved in, IEA; IBA
